hsa-miR-921
Homo sapiens, Enrichr library TargetScan microRNA 2017

Set type: predicted targets of a microRNA
Resource: http://www.targetscan.org/

Genes (1920):
KRTAP5-2, ZNRF3, VEGFB, MASP1, NMD3, NPVF, DMKN, RAB3B, PTGER3, TLK2, SMC5, ZBTB4, NOL10, HECTD4, TBC1D12, RPL34, KDM7A, LRATD1, RAB4A, FRMPD4, CEP85L, LAMC2, DHX35, RBFOX2, PCDH11X,
CXCL9, BCAT1, MRPL30, CIMIP6, MGLL, HSF2, B3GNT3, FOXR1, TMED4, ZBTB41, INSC, TMA7, CSNK1G1, RORA, SLC22A15, SHROOM4, PDK4, GOT1, KMT2C, EIF3J, TLCD4, SOX6, DRP2, ADGRG2, ZC3H12B,
GABRA4, DBT, PSIP1, ITM2A, TOX4, WDR35, ANTXR2, DNAAF2, GFPT1, ADAMTS5, MRRF, FSTL5, ATF3, SNAI3, ZDHHC21, STRN, EVC, CBLN2, IKZF4, SIPA1L2, EMP2, SPAG9, NAV3, SLC35D1, ST8SIA1,
ARL17A, MED4, NIPBL, GAL3ST3, SLITRK3, ASB1, EIF1AX, PCYOX1, CPNE3, HFM1, HMGN2, CSTF2T, ZNF527, PFKFB2, FAM135A, ALDH1A1, ENTPD3, KIFBP, CYB5R3, EHD2, GMPR2, FKBP4, FNDC3B, KLHL12, NAA38,
SNTB1, ATM, MAMLD1, SLC27A6, VANGL2, RNF125, SIGMAR1, FAM111B, MEGF9, B4GALT6, CLSPN, SAR1B, HIPK1, SEC14L2, SH2D4B, EFR3B, NR2C2, MTFR1, TSHZ2, FAHD1, LRRC2, THUMPD1, CYRIA, DDHD1, YIPF6,
RO60, EIF3CL, HAUS6, PPM1B, HECTD2, EAF1, IKBIP, RBBP4, TFB1M, XDH, CENPN, C1QTNF3, SBSPON, SHC3, POLI, AFDN, ALG10B, APBB1, OLA1, SCEL, RBMS1, OPN3, TMEM43, ZNF28, KANK3,
SREK1, TOR1AIP2, TLE4, NEFL, ANKRD34C, LRIT2, LIX1, COLEC10, MS4A7, RNF8, SLITRK4, GRIPAP1, ELF5, TOM1L1, HES2, MTFMT, PTAR1, WDR1, CYTL1, MYCBP2, RNF138, ZNF569, PPM1D, ZRANB1, CDC50B,
GPR137C, ADGRF2P, HK2, ZNF80, BCL2L11, CCDC14, MYH11, CRIPT, PROSER2, KRABD5, SPCS3, TMEM260, GTF2IRD2B, CNDP2, CISD1, DORIP1, DYRK2, POLR3H, NEK5, FBXO47, SLCO4C1, RNF5, WNT4, DCTN4, ABCA1,
FDXACB1, PARVA, ZKSCAN1, RNF41, ST7L, IER5L, BHMT, CNTNAP2, ZNF181, ATP5MC3, DDX6, ZNF148, TMEM215, KIF1B, NOM1, NAA30, RASGEF1C, CAMKV, SH3TC2, UPK1B, XPNPEP3, ZNF507, ZNF681, PAX6, ERCC4,
MAPKAPK3, FZD1, CLEC2L, MRPL42, AP1G1, KRT1, SLC25A53, UBE4A, GLUL, FOXN3, ZNF624, MTX3, IFT22, MED12L, ZNF480, ASCC2, GPLD1, CUX1, B3GALT4, DYNLT3, BCR, TAT, EPYC, TOMM70, NUP205,
EIF3C, NUP43, PTPN14, GALNT15, UBE2N, NXPE3, ACKR3, ZSCAN23, SLC44A5, LGI2, LRRC8C, DCLK1, CCDC142, HUNK, LANCL1, PARS2, TMEM121B, RASGRP1, ENAH, UNC5C, PPHLN1, MAP4K3, NKAIN2, NAIP, DCDC1,
KIF21B, IGFBP3, MAP1B, MED30, FNIP1, PHACTR2, AIRIM, ARHGEF38, HDAC2, PDLIM3, IHH, COG5, GCNT3, ARGFX, YEATS2, LRRC3, FAM3C, AMMECR1L, ZNF74, GMEB2, TEAD1, STUM, COL6A6, PCDH15, TAX1BP1,
KAT7, MMAB, MAGIX, DCN, CHRNA7, SYNJ2BP-COX16, GRIA3, PRKG1, ZDHHC20, TMED2, PDE12, PFKL, INO80D, LURAP1, ITPK1, PAQR5, CFAP263, ARPIN, FNBP1, ZNF879, SCNN1G, CLEC2D, MRTFB, IKZF1, DLGAP1,
MFAP3, NHLRC3, TMEM41B, RHPN2, RIMKLA, EPB41L4A, CACNA1H, RRM2, TRMT5, CBR1, DENND11, RAB14, SMIM12, ARRDC4, PSG8, RPAIN, ZNF136, MCM9, NFYA, PCDHA1, PGAM5, DCP2, CTSS, STOM, SBF2,
SMC1A, SLC7A14, TLL1, RAVER2, GM2A, TMEM135, GINS1, RSAD2, RHBDD1, CACNB3, VIPR1, SLC35E1, AKAP5, BORCS7, FAM167A, ISL1, ALOX15, FLT3, ACSM5, ERMN, TBC1D20, CLIP4, AJAP1, GLUD2, GRIA2,
ZFAND3, MIER1, AHNAK2, TBX19, OLFM1, CHRNA1, MRPL19, DIDO1, PHLPP1, G2E3, ALX4, PLCL2, RPA1, NR2C1, DAAM2, HDX, MED7, STX11, ZNF689, PAPSS2, XK, MYOCD, CASP14, PBOV1, LAMTOR1,
KRT32, MIS12, BTBD1, FBXL20, WDR26, NUMB, CPLX4, VSTM4, EEF1A1, ZKSCAN2, AGL, PICALM, KCNN4, NIPSNAP3B, SENP6, TMPRSS11D, CHIC1, SRP72, ADGRL3, FAM178B, TFPI, PRR27, AGPAT3, LY75-CD302, LRRC8D,
SNX27, UVRAG, GLB1, BTN2A2, ITGA4, PIK3CD, PTPRT, OPA1, NDST3, SCGB1D4, TRMT10B, INTS2, APBA2, F9, NUFIP2, GBX2, SCFD2, SHISA9, SEH1L, ZNF597, ATRNL1, DNMBP, TRIM25, KBTBD6, CEP104,
RNF170, CCDC50, TYSND1, LPL, TPM3, GPCPD1, PCBD2, SPATA31D4, KIAA1755, TRMT9B, KCNV1, DDX51, MAPK10, SPECC1L, NNT, KRTAP5-10, SCARB2, HLTF, PCDHB7, IL37, LRRC3B, DUSP16, IL6ST, UBA52, TENM4,
TENT4B, XRN1, ULK4, ADGRG6, SYNGR1, YAF2, RNF135, CYCS, UBE2J1, PPM1K, GJA3, SIAH3, ZFP14, RERG, RWDD2A, TMPRSS3, FANCC, CNOT1, SDR39U1, AK4, CYP1A2, HSD17B13, NKX3-1, WDR36, FAM217B,
CCL5, PPP1R12A, MMP16, DCLK3, DTWD2, HS2ST1, ZG16, CD86, IPO9, TTC28, ZNF594, ANKEF1, NFAT5, SLC2A10, RTL9, IGF2, NDFIP2, ELFN2, MDGA2, DYNC1LI2, PLAC8, PHF20, LRP2BP, ECM2, TRIM6,
NLRP7, GULP1, NAT10, TMEM132E-DT, PDE5A, HIF1AN, UNC45B, WDHD1, ACADL, FLT4, ZNF22-AS1, GARRE1, CACNA1C, ZBTB1, MTMR3, FOXJ3, DZIP1, RBBP5, FGFR1, SHISA6, SYDE2, CNTNAP3B, CDC6, RUNX1, SYPL1,
IGF2BP3, FBXL18, PGR, FAM163A, USP8, LRRC18, PRICKLE2, LOX, PRR20D, RERE, OAF, RPRD1B, CCNG2, PARP9, GNG11, PSMF1, VPS37C, GRPEL2, GREM1, PLAG1, PATJ, MYO3A, ZNF621, METTL8, EXOC8,
FN1, C11orf24, RASSF3, HSD3B7, TIGD6, CDH8, CDS2, SLC7A13, TFEC, MMAA, PTGER4, RRH, WDR43, DUSP4, TRIM23, DUSP19, PTER, ZNF449, SMCHD1, TGFBR1, ZNF678, ROBO1, MBNL3, PSD3, CYTH3,
ITPR2, CD302, MAGI3, CCDC141, TIMCC, C4orf46, SLC4A7, LYSMD4, LRP8, UST, ANK3, APLF, RDX, TMEM50A, TXLNG, CD2AP, RASSF8, FADD, ZNF664, NRSN1, AGFG2, NUDT5, ABRA, GNB5, PPP1CB,
MRPS14, FBXO32, ZPLD1, TENT5C, C3orf62, COX20, LUZP2, SMPX, EMB, BRWD1, FXN, HPCAL4, DNAL1, TNNI1, ATP6V1C1, SLCO1A2, MS4A10, DIS3L, PMS2, NOX4, S100A7A, SGO1, BDP1, TRIM14, CTSO,
TMCC1, DIRAS3, RNF144A, LINC01600, BRAP, HS3ST3B1, TOLLIP, CHAC2, FZD8, LYPLA2, DTWD1, C20orf173, LINC02872, DNAJC21, ZCCHC8, THAP12, CD209, THBS1, DSG1, IREB2, ZNF81, KLHL18, CHST15, GK5, ADAMTS6,
SEPTIN11, CALCOCO2, DACH1, NT5M, BMP8A, BTBD3, ZNF146, CDK19, UBR5, GNS, ENTPD7, ADAT1, ZNF471, F7, CYP8B1, TSTD2, TANGO6, LMX1B, ANKRD28, LRPAP1, CACNA2D2, OTX1, WDCP, ERLIN2, PCDH17,
MOSMO, SMAD2, CYTH2, THOC2, STX2, DCUN1D3, FOXC1, BZW2, DESI2, GALNT3, SHMT1, GPR4, DDX60L, MEOX2, BLOC1S2, PBRM1, STXBP4, LRIT3, CCBE1, ATP2A2, KDM5A, SF3B3, PLXNC1, CD36, CD80,
CREB3L1, DENND10, SORL1, GYPB, RFC3, CD59, AKAP12, NRG3, ADRA2A, LGSN, HSPH1, XRRA1, TBC1D25, GOLM1, FNDC3A, ADAMTS7, DTX4, GHR, TMPPE, RASAL1, SGCD, ZSCAN30, ERMP1, LMO3, MCHR1,
HNRNPU, GASK1A, ATP7A, NPAT, AFF2, PIWIL1, CCDC88A, ASAP2, NT5C2, ZSWIM2, MRE11, KCNJ13, TSEN34, BCCIP, DHX40, TLK1, SLC35F4, CGGBP1, LCOR, NECAB1, MRGPRX2, NLN, RNF44, GID4, ZNF655,
MAPK9, HSPA5, CERT1, CDH2, UGT2A2, LPGAT1, RPS6KA3, PLEKHA1, RPRM, KRTAP5-7, POLA1, LANCL3, SNRPA1, CENPP, KLC4, CAV3, ZFP36L2, SERP1, UBE2G2, ELAPOR1, ZIC4, LEPR, ZNF662, PPP6C, SVEP1,
RBSN, MMS22L, DAZAP2, SRD5A2, ZNF331, LHFPL3, AQR, EDNRB, GTPBP10, GAPVD1, NXT2, PALM2AKAP2, PLA2G15, CCDC25, TRIM55, EBF3, RBM39, DDX18, ATP11B, DBF4, LRBA, GART, IGDCC4, GNB4, RPAP3,
SIKE1, HAS2, ZFX, FZD6, FIGN, LPIN2, PRTG, PIRT, RAB39B, ANO6, IL17RD, KLF8, TUBB, LYN, MKLN1, LPP, COL19A1, DDIT3, HECA, CPM, CDIPT, CXCL13, M6PR, CADM4, UBL3,
CLCN3, ZKSCAN7, NUSAP1, ADIPOR2, ARRB1, HLF, STK17A, NUDT16, NAV1, GNPAT, GRK3, SLC1A4, PIGK, UNC80, ZNF704, CCN3, PDIA6, HHIP, EPHA7, OPCML, TAOK1, MIA3, AZIN1, FGD2, FHL5,
RAB1A, KLHL5, PERP, UBE2R2, VCPIP1, FOXK1, CHCHD3, EEIG2, CADM1, MAF, UBASH3B, ANKH, MCFD2, MYOZ3, GTF2IRD2, COL6A1, RNF24, H6PD, ADARB2, PPM1E, SNTN, TNFSF15, PARD6B, ASAP3, TMX2,
P2RY2, ELF2, MCTP2, MMP8, GOSR1, TAF9B, YWHAH, ZBED4, PURB, SLC9A4, CD47, ITGA6, C1orf115, HEPH, IL27RA, ZNF548, SLC26A7, BRCA2, POU5F1B, ZNF230, LRRC58, ADAMTS17, INKA2, DZIP1L, AKAP13,
PHC3, CDK13, SCN9A, EXOG, SEC14L3, TMEM174, CTBP2, RCBTB2, PRR20C, KCNA7, JADE3, MAN2A1, PSMB5, CEBPG, TSPAN14, SLC4A4, GEMIN7, FBXL7, DUSP6, VAMP3, MIPOL1, NEDD1, BCAS4, ID4, ZNF217,
SPATA6, SYNC, HEMK1, FRAS1, POLD4, VMA21, DNAI4, WT1, CLIC5, C18orf63, UPP1, CTNNA2, UBXN2A, MYEF2, LAMTOR3, PHF24, DCTN5, AKR7L, GRSF1, CHKA, ACVR1C, SELENOI, AGO2, MBOAT2, ISCA1,
ELOA, KDM8, SMARCA5, TRIL, HEBP1, SLC24A3, MORC4, TMEM47, MBL2, CDH6, AKT3, CYBRD1, SLC7A2, ELOVL2, SLC16A4, OAZ2, CRIM1, BLOC1S3, TPM1, EML5, BET1, MBNL1, PLEKHA5, CREB1, SEC24A,
KLHL3, USP44, SNX20, CAAP1, EEA1, CADPS2, PCMTD2, PIP4K2C, FUT5, KNG1, ZNF250, SPANXN2, NAMPT, RAPGEF4, OLFML1, GJB3, KIF5C, ENPP6, XRCC5, RBM27, FCF1, NDUFA5, FLT1, ATP11A, POU5F1,
FAM81A, PCSK6, CRK, ZNF469, IL7, IDH3A, PKIA, ZNF711, CAPN14, REEP1, GET1, SP4, CNKSR3, CD1C, ARHGDIB, SRPK1, ERO1A, ABHD2, CNGB1, CNR1, IL10RB, CNOT6L, ZSCAN4, HAPLN1, KRAS,
MYCL, ZNF441, DIRAS2, NIPA2, KIF2A, ZNF572, BCL2L15, CNNM3, ZNF641, DDHD2, IFT81, FAM149B1, STX17, ARHGAP5, CD2BP2, MPPED2, USP46, PARP14, NCKAP1L, ZNF518A, MARVELD3, SAP30L, FCAR, TNFSF12, PDK3,
SLK, HAUS2, OLIG2, TRPC6, STOX2, TMEM120B, PCSK1, TBC1D2B, ADM, ASPH, KIF1C, XPO7, SFXN5, UTS2B, FMN2, DIPK2A, KCNQ3, XPO4, SLC25A4, ADGRE2, SLCO2A1, VPS36, EPB41L3, ARHGAP28, ACTMAP,
ACER3, CCP110, POU3F2, KHNYN, IGF2BP1, SPIRE1, FHIP2A, DIPK2B, FSTL4, ZDHHC22, SEPSECS, TRPV2, FAM20A, NOL9, KCNH2, COL4A1, VPS13B, USP7, BNC2, PFAS, BRWD3, PGGT1B, ABHD17C, FMN1, CYP20A1,
ZKSCAN3, FGF12, INPP4A, TIPE1, TBL1XR1, ADAMTS4, RBMS2, MSN, BTRC, CNTF, UGT3A2, FGL2, ARID4A, ARMC1, DBNDD1, MTCH2, CLDN12, PSMA5, HOXC8, CELF1, GUCY1B1, N4BP2L1, DICER1, SELENOT, STC1,
FOXE1, INSR, FRZB, FUT9, ALG10, NTSR2, HLCS, AP4S1, PRND, WTAP, NXPH4, CLCN4, CLEC7A, ZC3H13, ST8SIA3, GUF1, COBLL1, FOXG1, PIKFYVE, SPOCD1, ANGPT2, KITLG, CDC42SE1, MESD, UCK2,
TSPAN11, ARHGAP21, SH3GLB1, DDX21, CHRFAM7A, IKZF2, ACAP2, ZCCHC24, CMTM3, ZNF396, AREL1, ATF7, PRKN, FAM241A, OTUD4, TMEM263, THBD, KCTD15, KRTAP5-11, SLC5A12, SERP2, POF1B, RAB37, MMRN1, GATAD2A,
GORASP2, LSAMP, ZNF765, SGK2, MEIS2, AK3, LRTOMT, CD2, TRIM44, SLC2A8, PANK1, PRR20E, COQ7, RALA, EREG, LRP2, CDC20B, HNF4G, TMPRSS5, CAVIN1, FYRD1, BEND4, ACBD4, IL26, SLC25A36,
SESTD1, JMY, ETV5, GJC1, PI4K2B, GRM6, NEXMIF, CACUL1, ERRFI1, ERBB4, HOXB6, DDX3Y, XPR1, KIDINS220, PBX1, KLHDC9, PTPRU, TGM2, CD84, TIPRL, DCUN1D5, YIPF5, SOCS4, GDNF, KIAA1671,
STAM2, KLHL13, DDA1, SNCA, AAMDC, OSBPL6, ITGB8, CSRP1, KATNBL1, THAP2, ATAT1, BNIP2, HOOK1, CREBZF, KCNMA1, ATMIN, SMCO3, GABRG1, AFF1, ZBTB44, F2RL2, DERL2, SNTB2, MMP14, MAP2K4,
TET2, CFAP418, CCDC152, FGF2, DNAJC3, PHF6, SEMA4D, CAMSAP1, ITSN1, ZNF629, GMFB, PECAM1, OCRL, LSM2, SCN1A, SLC24A2, SUDS3, DCC, RRAGD, FAT3, PROM1, USF2, SCAMP3, LIN7C, FBXW2,
BOLA1, PEX5L, ZNF223, KIAA0825, BAG4, RPS6KA6, CDH17, CLN5, CHRDL1, SLCO1B1, SCN3B, KERA, AP3S2, ZNF83, SNX10, ZDHHC23, ENKUR, ANKRD13B, HOXA7, DPY19L3, MSRB2, SFXN4, EFEMP1, FGA, HIPK2,
AGTR2, ZNF302, XG, RCHY1, SCML2, CLEC17A, CDC42BPA, ASB5, GLUD1, ZNF431, SATB2, NCBP3, ZYG11B, ISY1, ELOC, ILDR2, ENY2, PCDH7, TOR1AIP1, HSPA12A, SLC38A12, FEM1C, TLR6, ZDHHC5, CCDC71L,
ZCCHC17, AAK1, CALCR, AMOTL2, RAPGEF3, TBC1D30, ESRRG, ATRX, STAG3L4, C5orf63, FAM168B, APOL6, DYNLT5, ADD3, CDADC1, EMCN, IPO11, MSANTD4, SMAD9, TM9SF3, GLI3, PCDH12, MRPL49, ARMC5, AFAP1,
NIN, FAM219A, YTHDF1, PON1, FOXO3, MPL, FAM76A, RAB5A, OSGIN2, HADHB, PAIP2B, DTNA, ARHGEF12, ALG1, ENC1, PGM3, SMCR8, SCAI, LDLRAD4, IPMK, POGLUT3, GTF2H5, AFG2A, ANKRD40, CASP7,
SNX18, ZFYVE21, ADRB2, CLEC16A, CXCL6, SLC39A9, DCAF5, NOD2, ACVR2B, SIPA1L3, PKN2, FCRL4, DIO2, UBFD1, AMACR, AQP4, CPSF2, LYPD6, NAT2, GSTO1, RBMS3, MPZL1, OSER1, TCP11L1, UBIAD1,
NMBR, MYCBP, RGS6, PTGES3, DDX31, KCNK10, TMTC3, PBX3, PVR, DISC1, CEACAM7, CLRN1, MEAK7, CD300E, FBXO45, MTMR11, PRDM15, BKGD, RGS7BP, NEUROD6, MYLK4, CWC27, AFF3, SLC25A44, CSNK1A1L,
UGDH, SLC22A10, ERVV-1, PDE3B, ANKRD26, MTMR2, SLCO3A1, TIPARP, BAD, KBTBD2, COL11A2, LZTS1, TMEM248, GPAM, ZNF367, TMEM245, EXTL2, HIF3A, TMEM168, ZNF277, PSMC2, CUX2, ADAMTS1, EBF1, SERPINE2,
CSNK1A1, A1CF, SLC6A8, LYZ, PPEF2, RAP1GAP2, ADGRB3, MCCC1, KRR1, MXRA5, INTS6, NPTXR, IL33R, SMYD1, ARAP2, SEMA5A, ACSL3, LY75, FHDC1, GSTM3, DPH3, ZBTB8A, ERCC6, KCNQ5, CCDC82,
ZNF275, PPM1M, MCTS1, SETD1B, LARGE1, GRIA4, TRPA1, ZNF41, SLC23A1, GCH1, VPS35L, RWDD2B, TTYH3, TPR, CCNT2, MAPK1, TNFRSF10B, RIMS2, ROBO2, SPTAN1, DESI1, MYO5A, TMCC3, SRSF1, SH3PXD2A,
MYO5B, BCL10, PRKAA2, TMEM218, PATE4, ZNF436, RHOH, POLH, RAD50, ALG6, ACACB, NIBAN1, INSYN2A, TRIP11, KNCN, DGCR8, RTKN2, NR3C1, KIF5B, UBE2NL, PLCXD1, CHD9, EPHA5, TRDN, PRKCQ,
SLITRK6, UBE2G1, LINC01565, C16orf54, CREB5, ZFP3, SLC1A2, APPBP2, TREML2, NAA15, NFKBIZ, QKI, GAB1, B3GALNT1, G6PC1, KDM5B, PCGF2, LRPPRC, HYAL3, ZNF365, IQCJ, PEAK1, TECRL, TRIM67, REPS2,
STMP1, FOXO1, SLC25A20, CCN4, KRT222, RBM19, BMF, PCDHB12, RLIG1, VASH2, VGLL3, CPPED1, ARHGDIA, TMOD2, HNRNPA3, PSG1, RBM4, MPRIP, TRAF6, DYNC1I2, CXorf38, MLLT1, TXNRD3, NEDD4L, TNPO1,
GYG2, SPATA18, TTC3, MRAS, GPR18, SDC1, PLA2G12A, PTPRB, VHL, SORT1, MYO1F, EHF, ZNF644, TMEM196, EPM2A, MAPKAP1, TRIM65, AHCYL1, PGRMC2, PKNOX1, CRKL, SSTR2, TRIM66, FREM2, EDEM3,
QDPR, MED13, TMEM209, INSL3, CASP2, TMEM87A, RNF185, HCFC2, RTL6, ST6GAL2, RYBP, AXIN2, CCSER1, TMEM154, DNAJA3, SCN3A, VAPA, EEF2K, CAMKK2, TMEM62, ERG, OLFM4, SPATA2, JAM3, ZNF415,
RIMOC1, ADAM9, APRG1, ZNF491, ECHDC1, TUBA8, IBA57, ATG10, PAICS, VPS13C, ZNF648, NUDT15, RPP30, PGM2L1, RNF13, PRR20B, ZNF605, SGMS2, SIX4, METTL9, EPB41L5, HMG20B, AFAP1L1, RTL3, IFI6,
SGTB, AQP2, CLASP1, GIMAP2, C17orf75, PRRC1, KLHL4, GRIK2, MCM10, RAB33B, KRT3, NHLRC1, UNC5D, KREMEN1, DIP2C, AQP11, COX16, ADCYAP1R1, THAP6, TMED7, FLRT3, PGM1, ADAT2, KIAA0513, SREK1IP1,
NDUFA6, NFIB, LILRB5, PPP2R1B, VEZF1, TACR1, SAMD12, HELZ, ZBTB18, CRISP3, BCL2, SHISA7, SLC35F6, MFAP4, ZMAT3, GNG4, PDLIM2, PPP1R15B, ZNF213, SPRY4, SLC6A14, CCL22, MANEAL, TPPP, FBRS,
FSTL1, PRX, ZMYND12, MAP1LC3B, TTLL2, PLN, PMP22, ZNF107, SOX12, FMO2, MYO10, THSD7A, LAPTM4B, MYB, KSR2, FAIM, ST3GAL1, GPRC5A, HPS3, TIPIN, SLC38A1, MXD4, ULK2, TLR5, MAP3K9,
SHROOM3, CXCL12, MAK16, PPP2R5C, PLEKHS1, IRAG1, DMAC2L, C6orf120, ATP1B2, BTF3L4, LUZP1, XCL1, MMUT, DNM3, CYP3A4, CLDN16, CD93, MMRN2, ORAI2, TERF1, PNPLA8, PRR20A, TXNDC17, RBFOX1, USP49,
QSOX1, IFT57, HOOK3, KCNN2, UBE2D4, TRIM58, AHSA2P, NDRG4, HCN1, IGFL2, ASCC3, ODF2L, CEP290, VTA1, PLEKHH1, FUNDC2, SNRNP48, SPOCK1, SLC71A1, MSL2, MACIR, DNAJB9, ZNHIT6, REEP3, DIS3,
NUP107, CDC34, ARPIN-AP3S2, KIAA1328, ZC3H12D, STK26, GLYATL3, DZIP3, DNAJA1, IRF9, LSM14A, MAP7D3, MIER3, PID1, POLR2L, CHRM2, LINC03040, KCNH8, CHRNA3, MCHR2, CHST6, BMP3, PATL1, MFSD8, ANKRD6,
TRPM6, UGT2A1, DNAJC5, KATNAL1, ERP44, STON1, AMOTL1, BCDIN3D, SLC7A11, LCE2C, SPRTN, TPP1, COX11, AGPS, MARCHF6, TRIM24, TRAK1, PTPN11, ALDH1A3, RALGPS1, TAB3, CNGB3, POLDIP3, ATXN3, SYNPO2,
PAQR3, PDE11A, CTNNA3, CRACD, LAMP2, LBR, CALU, SRGAP2, PUM1, MBTD1, ATP2A3, ACACA, MDM4, LCP2, UBXN7, C17orf67, ASB14, ZNF483, TGOLN2, AKT1, CS, KCTD5, RC3H1, ESR1, XKR5,
NECTIN4, CEP63, INVS, KIF24, DMAC2, SP3, KANSL1, WWC2, ULBP1, CILK1, INSL6, LYPLA1, SLC25A21, RANBP3L, GCNT4, FZD3, C19orf53, PLS3, TRIM22, LIN54, AHCY, MORN3, LPCAT2, BATF2, KRTAP3-1,
ZNF649, SERHL2, BTN2A1, ZCCHC2, POLR1F, LGALS8, FKBP7, CAPRIN1, MAPK1IP1L, MAP3K2, TAFAZZIN, RTL10, ALS2CL, SPATS2L, APAF1, FBXO48, ADO, OSTM1, CDK14, CLMP
